Organism: Mus musculus
Source: MSigDB 2026.2.Mm, GO biological process

Members (37):
Vps54, Top2a, Igfbp3, Dnase2a, Hnf1a, Col6a1, Endog, Dnase1l3, Cd24a, Il6, Acin1, Apaf1, Casp3, Aifm1, Ern2, Gata5, Cck, Nmnat1, Dnase2b, Dedd2, Gper1, Dicer1, Cdk5rap3, Exog, Blcap,
Kdm4a, Hsf1, Blvra, Nme1, Acvr1c, Foxl2, Sharpin, Bax, Dffb, Bok, Cidea, Dffa

Gene list: GOBP_CELLULAR_COMPONENT_DISASSEMBLY_INVOLVED_IN_EXECUTION_PHASE_OF_APOPTOSIS
cellular component disassembly involved in execution phase of apoptosis
Exact source: GO:0006921
